Organism: Homo sapiens
Source: Enrichr
Each entry lists proteins located in a subcellular compartment.

## KINOCILIUM
Genes: GRXCR1, MKKS, STRC, CDC14A, DCDC2, KNCN

## LAMININ COMPLEX
Genes: LAMA5, LAMC1, LAMA1, LAMB1, LMNB2, NTN4

## LEWY BODY
Genes: PRKN, PINK1, ARIH1, FBXO7, ATF4, HERPUD1

## LIPOPOLYSACCHARIDE RECEPTOR COMPLEX
Genes: TRIL, NDUFA2, LY96, HSPD1, TLR4

## LOW-DENSITY LIPOPROTEIN PARTICLE
Genes: APOM, SELENOS, APOA1, APOC2, APOE, APOA4, PLA2G7, APOB

## LSM1-7-PAT1 COMPLEX
Genes: LSM7, LSM2, LSM1, LSM5, LSM3

## LSM2-8 COMPLEX
Genes: LSM8, LSM7, LSM2, LSM6, LSM5, LSM4, LSM3

## MACROPINOSOME
Genes: CARMIL1, CARMIL2, MMP14, ANKFY1, APPL1, APPL2

## MCM COMPLEX
Genes: MCM8, MCM9, MCM4, MCM5, MCM6, MCM7, MCM3

## MCRD-MEDIATED MRNA STABILITY COMPLEX
Genes: SYNCRIP, CSDE1, PABPC1, HNRNPD, PAIP1

## MEIOTIC COHESIN COMPLEX
Genes: RAD21, REC8, STAG3, RAD21L1, SMC1B, SMC1A, SMC3

## MEIOTIC SPINDLE
Genes: TUBB8, INCENP, KASH5, SHCBP1L, FBXO5, HSPA2, SIRT2

## MEMBRANE ATTACK COMPLEX
Genes: C8G, CXCL10, C5, PSMA7, AKR1C1, C8A, C8B

## MHC CLASS I PEPTIDE LOADING COMPLEX
Genes: SEC14L3, PDIA3, SEC14L2, HLA-A, TAPBPL, B2M, CALR, TAPBP

## MHC CLASS I PROTEIN COMPLEX
Genes: HLA-C, HLA-A, HLA-B, B2M, HLA-E

## MICOS COMPLEX
Genes: APOO, CHCHD6, CHCHD3, APOOL, CHCHD10, IMMT, MICOS13, MICOS10

## MITOCHONDRIAL CRISTA
Genes: MED12, ATPSCKMT, CIBAR1, SLC8B1, TMEM70, COX6B2

## MITOCHONDRIAL CRISTA JUNCTION
Genes: APOO, CHCHD6, CHCHD3, APOOL, IMMT, MICOS13, MICU1, MICOS10

## MITOCHONDRIAL INTERMEMBRANE SPACE PROTEIN TRANSPORTER COMPLEX
Genes: TIMM8B, TIMM9, TIMM8A, TIMM10B, TIMM13, TIMM10

## MITOCHONDRIAL IRON-SULFUR CLUSTER ASSEMBLY COMPLEX
Genes: NFS1, LYRM4, NDUFAB1, ISCU, FXN

## MITOCHONDRIAL PERMEABILITY TRANSITION PORE COMPLEX
Genes: SLC25A4, SLC25A31, BAX, PPIF, SPG7, VDAC1, SLC25A5

## MITOTIC COHESIN COMPLEX
Genes: SGO2, RAD21, STAG2, PMEPA1, SMC1A, SMC3

## MITOTIC SPINDLE ASTRAL MICROTUBULE
Genes: KIF18A, KIF18B, NUMA1, MAPRE3, CCSAP, MAPRE1

## MMXD COMPLEX
Genes: ERCC2, CIAO2B, MMS19, SLC25A5, CIAO1

## MOZ/MORF HISTONE ACETYLTRANSFERASE COMPLEX
Genes: ING5, BRD1, BRPF3, MEAF6, KAT6B, KAT6A

## MPP7-DLG1-LIN7 COMPLEX
Genes: DLG1, LIN7B, LIN7A, LIN7C, MPP7

## MULTIVESICULAR BODY LUMEN
Genes: SFTPB, SFTPC, NAPSA, CTSH, PGA4, PGA3, PGA5

## MULTIVESICULAR BODY, INTERNAL VESICLE
Genes: CD63, LAPTM4B, PMEL, LRRK2, APOE, EGFR

## NATA COMPLEX
Genes: NAA50, NAA11, NAA10, NAA15, NAA16

## NETWORK-FORMING COLLAGEN TRIMER
Genes: COL4A1, COL4A3, COL4A2, COL4A5, COL8A1, COL4A4, COL10A1, COL4A6

## NEUROFIBRILLARY TANGLE
Genes: PICALM, MAPT, NEFM, CLU, NEFH

## NEUROFILAMENT
Genes: CLDN11, NEFL, NEFM, DLGAP2, INA, LDLRAP1, NEFH

## NEURONAL DENSE CORE VESICLE
Genes: CHGA, SYT4, KIF1A, NPY, VPS13A, PDYN

## NF-KAPPAB COMPLEX
Genes: RELA, REL, RPS3, NFKB1, RELB

## NLRP1 INFLAMMASOME COMPLEX
Genes: PYCARD, CASP4, CASP5, NLRP1, CASP1

## NMDA SELECTIVE GLUTAMATE RECEPTOR COMPLEX
Genes: GRIN3A, GRIN2B, GRIN2A, GRIN3B, GPRIN1, PTK2B, GRIN2D, GRIN2C

## NUCLEAR ENVELOPE LUMEN
Genes: APP, CCAR1, ALOX5, TUBB, PLAAT1, SORL1

## NUCLEAR ORIGIN OF REPLICATION RECOGNITION COMPLEX
Genes: ORC6, SLC25A2, ORC5, ORC4, ORC3, LRWD1, SLC25A15

## NUCLEAR PORE CENTRAL TRANSPORT CHANNEL
Genes: NXT1, NXT2, NUP54, NUP62, NUP35, NUTF2

## NUCLEAR RNA EXPORT FACTOR COMPLEX
Genes: NXF1, NXF2, NXF3, NXT1, NXT2, NXF2B


Collection: COMPARTMENTS Curated 2025
